Organism: Drosophila melanogaster
Source: Alliance of Genome Resources curated wild-type expression

Genes expressed here (1):
- T48 (Transcript 48): (embryonic stage 14, RNA in situ) PMID:1979146

Structure: abdominal segment 1 anterior compartment
Any embryonic segment anterior compartment (FBbt:00111533) that is part of some abdominal segment 1 (FBbt:00000022).
Identifier: FBbt:00007606
Parent terms: is a embryonic segment anterior compartment; part of abdominal segment 1; part of parasegment 6
